# Nuclear pore

Organism: Homo sapiens
Source: Enrichr library Jensen COMPARTMENTS
Set type: proteins located in a subcellular compartment
Resource: http://compartments.jensenlab.org/

Genes (74):
AGFG1, AHCTF1, DDX19A, DDX19B, EIF5A, EIF5A2, EIF5AL1, ENY2, GLE1, IPO5, IPO7, KPNA1, KPNA2, KPNA3, KPNA4, KPNA5, KPNA6, KPNA7, KPNB1, MCM3AP, MVP, MX2, MYO1C, NDC1, NPAP1,
NPIPA1, NUP107, NUP133, NUP153, NUP155, NUP160, NUP188, NUP205, NUP210, NUP210L, NUP214, NUP35, NUP37, NUP42, NUP43, NUP50, NUP54, NUP58, NUP62, NUP62CL, NUP85, NUP88, NUP93, NUP98, NUTF2,
NXF1, NXT1, PARP11, PIK3R4, POM121, POM121C, POM121L12, POM121L2, RAE1, RAN, RANBP17, RANBP2, RANGAP1, RGPD8, SEC13, SEH1L, SENP2, SNUPN, SUMO1, TMEM33, TNKS, TPR, XPO4, XPO7
